Organism: Gallus gallus
Source: Gene Ontology annotations
Aspect: biological process
Evidence codes: IEA electronic annotation

Genes annotated directly (3):
- PRELID1 (PRELI domain containing 1): involved in, IEA
- IFNAR1 (interferon alpha and beta receptor subunit 1): involved in, IEA
- IL10RB (interleukin 10 receptor subunit beta): involved in, IEA

Further genes annotated to more specific terms (3):
- ISCU (iron-sulfur cluster assembly enzyme)
- PARK7 (Parkinsonism associated deglycase)
- SIRT3 (sirtuin 3)

GO term: positive regulation of cellular respiration
Any process that activates or increases the frequency, rate or extent of cellular respiration.
Identifier: GO:1901857
Synonyms: activation of oxidative metabolic process; activation of oxidative metabolism; positive regulation of oxidative metabolic process; positive regulation of oxidative metabolism; up regulation of cellular respiration; up regulation of oxidative metabolic process
Parent terms: is a positive regulation of metabolic process; is a regulation of cellular respiration
Regulates: positively regulates cellular respiration
Child terms with annotated genes: positive regulation of mitochondrial electron transport, NADH to ubiquinone (2); positive regulation of oxidative phosphorylation (1)
